Transcription factor: ZNF214 (zinc finger protein 214)
Species: Homo sapiens
Database: ChEA3 tissue library, lymphatic
Content: genes co-expressed with the factor in samples of this tissue

Co-expressed genes (300):
CTB-16J4.1 AC145141.1 NME5 PMCHL2 RCOR2 TMEM240 PCDHB18P RP1-4G17.5 ZIM2 PKIB MTND3P22 CHEK2P2 ADAM11 STK32A CD164L2 PANX3 RP13-492C18.2 PBOV1 BRAFP1 SEMA3E PCLO RP11-211A18.2 HEPACAM2 TFAP2B AC021106.1
DNAJB3P ZNF676 SLC8A2 KCND2 SGO1P1 IRX2 PAICSP4 MSI1 AC234582.1 RP11-713C19.2 SPATA46 OR7C1 AC009948.7 RAX RP11-65E22.2 HNRNPH1P3 CDK5R2 POU4F2 KCTD9P3 XPOTP1 MSH4 ZNF859P RP11-560B16.5 AL357140.1 CCER2
RP11-551G24.3 SOX1 TTL RP11-666O2.4 AC004022.8 MTND1P35 SHC3 RP11-20I20.1 DYNLL1P1 VTI1BP4 AC104131.1 YWHAEP5 RP11-321E2.7 AK4P6 ATOH1 SOD2P1 AC136352.2 REXO1L6P MTND5P8 FAM90A17 LUZP4 AKIRIN1P1 VN1R69P UNCX RP11-272P10.3
YPEL5P3 CUL4AP1 RP11-447H19.2 FAM166AP2 USH2A GRXCR1 C18orf63 C2orf69P3 CTC-575C13.4 NEUROD4 UBE2V1P11 RP11-321E2.8 RPL18AP15 SAGE2P CRIPTOP2 RP11-321E2.9 OR4C13 AC092568.1 RP1-203P18.1 OSBPL9P2 OR4D9 RP11-311D14.1 RP3-481A17.1 AL356806.3 ZNF536
CEACAMP11 SALL3 RP11-568G20.2 CELF3 MTCO1P21 RPS3AP39 CICP9 KRT18P20 ADAM24P SPMAP2 PTTG3P RP1-136J15.5 CBLL2 HMGB1P46 WDR88 RP11-249L21.4 RP11-552O4.2 SHC1P1 RAC1P4 AP000361.2 RP5-837M10.1 SEZ6L RP11-160C18.2 RP11-301G23.1 PSAPL1
ZNF479 SKA2P1 BARHL1 RP11-656G20.1 GAPDHP24 SNRPD2P1 CLK2P1 TMEM25 KCNMB3P1 BEST2 KLHL10 THAP12P1 EZH2P1 KCNJ18 RP11-25J3.2 ESRRG RP11-61N20.3 SPTBN2 BCRP7 SLC31A1P1 AC016734.2 POU1F1 CTC-441N14.4 RP6-159A1.2 DPY19L2P1
ATRNL1 SHISAL2B RP4-792G4.3 RP4-614C10.1 ZMAT4 AC005477.1 RBFOX1 AQP4 ACTL6B TPI1P1 MTCO3P43 RP11-697H10.1 CSRNP3 IGFBPL1 CHCHD2P6 PRDX1P1 RP11-234A1.1 ELOA3BP BCO1 EIF4BP2 DUX4L32 PCDH8 PCDHB12 RP11-475E11.9 AQP10
CEACAMP10 ISL1 SLITRK1 YWHAZP4 LRTM2 RP11-1166P10.1 PDIA2 HMGB1P11 RP1-99E18.2 SINHCAFP2 NACA2 INSM1 POLR3DP1 SSX9P ASIC4 TTLL8 RPS2P48 HNRNPCP6 RGS8 TCP10L3 SLC13A1 TAC3 SLC47A2 C12orf56 TMEM253
CNPY1 FDPSP2 RPL7P11 RP11-529F4.1 PSG6 RPS3AP34 USH1G RP13-638C3.6 RP1-179P9.3 NALF2 RP11-101E3.5 ELAVL3 TRIM45 KRT36 SPHAR PCNPP5 ELAVL4 LDHAL6FP FCN2 ACRV1 CYCSP48 NOTUM CHST9 DPP10 SYT8
NHLH1 YBX1P1 AHCYP4 HTR1F CFAP61 RP11-488L18.1 LMOD2 CRHR2 DBF4P1 CRMP1 KCNQ2 NRXN1 RP11-404F10.6 MOGAT2 PTPRQ GRM8 ZPR1P1 TMEM215 CYP2D8P CCDC187 RP11-240E2.2 RP11-79L9.2 AC104057.1 SRRM3 ALLC
NPM1P35 PSG9 HMGN2P3 FAXC CELSR2 FEM1A MTATP6P26 PHB1P5 CNTNAP5 SCML2 ADGRA1 DLX4 ATP2B3 RP11-369K16.1 POU3F2 CBLN2 NANOGP1 RRM2P3 CAVIN4 NKAIN2 SERINC4 SPDYE7P POU5F1P4 SPTBN4 CACNA2D1
FZD3 YWHAZP2 PSG1 RP11-389C8.1 ACAN PHYHIPL ATF4P3 LONRF2 ONECUT2 REPS1 RP11-886H22.1 TEKT2 PRKG2 ZNF887P KCNH6 KCNH7 AC000095.9 ENHO SMIM18 COL22A1 TUBB8 TDRD5 KIF1A MC2R DACH1
